Organism: Homo sapiens
Source: ChEA3 tissue library, urinary
Content: genes co-expressed with the factor in samples of this tissue

Co-expressed genes (300):
DACT2 MAPK4 EMX1 CRB2 ZNF503 PRR35 CACNA2D2 SLC12A3 SMTNL2 FGFR4 ELFN1 CLIC5 IRX1 POU3F3 DDN LARGE2 NPHS1 IQGAP2 LHX1 ZNF467 CHRNA4 PALM VPS37D ADAMTS16 LGR4
TUBB2B SOWAHA CYS1 ATP1B2 WIPF3 LMX1B FAM171A1 NPHS2 DACH1 TMEM52B NHERF2 NINL PIGQ FRMD1 FAM222A B4GAT1 VASN BCAM SMO DZIP1 BMP7 PODXL CCDC106 CDKN1C EPB41L3
EPOR YWHAE KBTBD11 ZNF618 SLC25A23 CLCN5 PGRMC1 FAM8A1 GJA3 KCNC3 ZBED3 RET UBB MYH10 NEO1 APBB1 GLYR1 LRRC75B HOXD8 ECI1 ATP6V1B1 FZD8 COBL EMX2 INSRR
KCNH3 SLC4A9 NIPSNAP1 HOXB8 RAB11FIP3 LDHB GLIS2 CACNG5 HS3ST3B1 HTR6 CASKIN2 SPOCK2 SLC25A11 ARNT2 PRX DOC2B STRADB TUB AP2A2 GPRC5B IGFALS PDK2 PTH1R UNC5D TRIM50
PNMA6A FOXC1 CLDN19 PLPPR1 AMN OBSL1 DLL1 KLHL3 PANK1 IRX2 MYEF2 ST13 SOST SORCS1 PHYHD1 PDHA1 CCDC8 RGL3 HSD11B2 CCDC198 KCNMB4 NHLRC4 TRPV4 SLC25A6 MAP6
EXOC3L2 HPN HEY2 ZNF204P SYNDIG1 PELI2 PTPRO FAM50B FUZ ADAMTS15 SEMA3B TRIB2 CALB1 PATZ1 GK SPHK2 HNF4A AMOT KIF12 CADM4 CACHD1 LHFPL3 RBPMS2 KL ZCCHC14
SEMA3G FBXO21 FERMT2 PFN3 KANK3 RRAGD ID4 SERPINF2 RTKN SEPHS2 SLC7A8 PCSK1N HNF1A CUBN SARDH STPG3 APLNR RP5-1187M17.10 ZDHHC1 NPNT USP51 TSPAN3 PNMA8A ATPAF1 SLIT2
OGDHL FGF1 UGT3A1 ST6GALNAC3 MMUT SYPL2 CA10 RPS24P17 SSBP3 FN3K HDHD2 BEX4 PRODH2 SLC34A1 MLXIPL PAPPA2 CA4 SLC34A3 HDAC5 SLC4A1 DHTKD1 ZCCHC3 CLCNKB GLDC MFHAS1
SLC43A2 SEMA4G PTPRD TCF21 ALPL ZNF358 IRF2BP1 COX11 PHF21B GPHN FMO1 HOXD4 BCL9 SMC1A RIMBP2 DNPH1 AVP AGBL5 GRIK5 ZC3H7B SLC16A2 ALDOB CGNL1 SCUBE3 AFDN
GPS1 TMEM178A TMEM72 AC255361.1 DUSP9 DENND1A KLC4 NDFIP1 SMIM24 MORF4L1 ATP12A TMEM132E SPEF1 ALDH1A2 MT-ATP6 GLTPD2 GPRASP2 RAB3IL1 SOX12 SALL1 TPPP3 PTGER1 PRDM16 SH3GL2 APOE
SEPHS1 EFHD1 CLYBL C8orf82 SLC22A17 PEX5 CDH16 GLB1L2 FOXO4 CRHBP PC RNF208 ASS1 MIR1915HG USH1C MACROD1 AUH ASPDH TBKBP1 CHST13 CYB5D1 SEMA6C TTC38 LRCH2 HNRNPA0
JUN IDH2 HNRNPM ACAA2 MICU2 SLC6A19 THRA CABIN1 SLC25A10 SLC5A8 LGR5 HMX2 HNF1B MEGF8 IGFBP2 COL4A4 EPHA7 EGR1 BEX2 FAM81A GNG7 SALL2 NPR1 FRAS1 ERBB4

Transcription factor: SALL3 (spalt like transcription factor 3)
